TBP (TATA-box binding protein)
Homo sapiens, ChEA3 tissue library, breast

Content: genes co-expressed with the factor in samples of this tissue

Co-expressed genes (300):
FKBP4P7, PAICSP2, RP11-340I6.5, OR2AG2, RP11-149F8.4, KCNV2, TRBV11-3, TRBV10-3, PPP2R2B, RPL6P2, STOML1, ASIP, RP11-1166P10.6, FTLP16, RP11-832N8.1, KRT35, REM2, CLIC4P3, RP4-673D20.3, RABGEF1, TMEM38A, OR5F2P, PSMA3P1, RPL23AP12, TRBV7-2,
SDHCP1, KRTAP9-12P, HTR1A, RP11-12D5.3, RPL30P6, RP11-758I14.2, AC016696.1, TSEN15P3, RP11-457P14.6, RP11-158C21.2, RP11-643N23.2, WBP1LP11, SLC6A18, RP11-113D6.3, PITX3, SYF2P1, RP11-347H15.6, AOC2, PRSS3P5, SLC22A11, FKBP4P8, OR10B1P, TOMM22P3, IFNA5, CTBP2P3,
RP11-788A1.1, KRT18P14, RP11-368M16.6, RPL36AP33, IGHV3-54, RPL12P40, SOX21, JPH3, TRGV5P, RP1-144C9.2, MYO1H, RP5-1014O16.1, ZACNP1, RPL23AP3, PPY, RPL12P45, KRTAP12-4, RP11-350E12.5, GPHB5, RP4-620E11.5, OR13J1, RP11-136I13.1, NAP1L4P2, AC006326.3, CNN2P1,
OR7E97P, MAGEE2, SLC66A2P1, AC114783.1, CHCHD4P5, RP11-216M21.4, CD300C, RP6-29D12.2, IL27, RP11-77O7.1, RPL23AP83, CFL1P8, KRT3, KASH5, PHOX2A, GSTM2P1, HMGN2P21, H1-7, RPL12P18, PRM2, OR7A10, RP11-139E19.2, ACTL7A, RPSAP65, OR51A5P,
OR2J3, OR6C75, OR10H5, TRBV29OR9-2, KRTAP10-12, CNIH2, RP11-566K19.8, LETM1P2, CYCSP40, YPEL4, MYBPC3, RP11-374M1.10, TMEM59L, NPM1P38, MTND4P8, AC012354.8, GEMIN8P3, TSEN2P1, SLC29A4P1, SRRM4, LUZP2, GK2, PRM3, FAM25BP, GLRA4,
OR5M3, ERVW-2, RP11-328P23.2, SUPT20HL1, AC005255.6, RP11-629P16.1, C11orf87, TEX44, TNFRSF8, AL356806.3, GS1-388B5.3, DEFT1P, CYCSP44, SLC5A11, CDV3P1, CDH16, RPL17P35, RP11-320P11.1, RP11-767C4.1, RP11-216M21.8, RP11-336N8.2, SLC25A5P9, DPF1, SPATA31F3, RP11-160N1.8,
LCN8, RP11-415K20.1, RP11-535I24.2, ABC12-47964100C23.1, RPL23AP41, RP11-388E23.3, MBL3P, LRRC3C, CTD-2571E19.3, FAM153CP, OR8D2, SOX3, OR14K1, OR7H1P, C20orf202, RUNDC3B, KIR2DS4, ZNRF4, SCN2B, OR7E19P, ZNF813, MAPKAPK5P1, ATP6V1E1P1, RP1-319M7.2, NKX6-1,
ISM2, OR9Q2, RAB6B, RP11-146D12.5, EGLN1P1, RPS17P8, NR2E1, CDRT15, CHCT1, TNP2, FGD2, SAGE3P, TRBV20OR9-2, RPL35AP35, KIF4B, QRFP, MISO1, DKKL1P1, RPN1, SCRT1, CTD-2021A8.2, RP11-321E2.9, OR6L1P, PRDM10, SLX9P3,
CTD-2026D23.1, NPAS4, CD40, RPL12P43, NTRK1, TEX13D, MAFA, CTD-2195M18.2, REXO1L2P, PCMTD1P2, NPM1P5, RP4-593M8.1, SUMO2P3, TARS2P1, FTLP4, RPL23AP72, SLC22A25, RP11-203F10.1, TNIP3, GPR148, DNAJC28, RP11-364M6.1, OR7E154P, OR51V1, DNAH17,
CYP11B2, SIGLEC20P, ZNF584, TMEM179, PHKG1P2, RP11-561N12.5, HRK, SLC25A47P1, USP17L5, RP11-555K2.2, NYNRIN, SLC6A2, ADGRB2, OR8R1P, RP11-639F1.3, RPL29P23, ALG1L12P, ARF1P3, GAST, FBP2, DBX1, PAICSP3, TBX4, TEX26, CICP11,
GPC5, OR1E1, AC011380.8, OR10Q2P, ESPNL, RP11-497H16.7, TRIM60P19, RP11-814E24.3, SUMO2P20, ZSCAN1, ALX1, ASMT, RP4-756H11.4, ABCC6P2, APOBR, RPL5P11, BHLHE23, ERP29P1, RHBG, RP1-95L4.4, LA16C-60G3.8, SEPTIN7P1, ABCD1P4, MPV17L2, ATP5MC2P1,
CCM2L, HSPA1A, IGHV1-24, HNRNPDLP4, PROK1, DGKG, RP11-478C1.8, TPT1P8, RP11-791G16.2, FAM166AP10, RCC2P4, CTD-2267D19.7, RP11-613E4.4, RPS2P1, MTHFD2P6, BSN, DOCK11P1, RP11-385J1.3, CTD-2587H24.1, ARIH2OS, OR2Y1, RP11-344N17.12, SLC25A6P1, DYNC2LI1, VPS37D
